Organism: Drosophila melanogaster
Source: Alliance of Genome Resources disease annotations
Evidence codes: IEA electronic annotation

Associated genes (1):
- CG15696 (uncharacterized protein): implicated via orthology, IEA based on Hesx1 (Mmu)

Further genes annotated to more specific terms (2):
- NfI (Nuclear factor I)
- toy (twin of eyeless)

Disease: septooptic dysplasia
A syndrome characterized by the classical triad of optic nerve hypoplasia, pituitary gland hypoplasia and midline brain defects that has material basis in heterozygous, homozygous, or compound heterozygous mutation in the homeobox gene HESX1 on chromosome 3p14.
Identifier: DOID:0060857
Synonyms: De Morsier syndrome; septo-optic dysplasia; septooptic dysplasias; septo-optic dysplasia sequence; septo optic dysplasia with growth hormone deficiency; SOD
Parent terms: is a autosomal genetic disease; is a syndrome; is a Nervous System Malformations
Child terms with annotated genes: Marshall-Smith syndrome (1); bilateral optic nerve hypoplasia (1)
